GO term: zinc:proton antiporter activity
Species: Escherichia coli K-12
Database: Gene Ontology annotations
Description: Enables the transfer of zinc from one side of a membrane to the other according to the reaction: H+(out) + Zn2+(in) = H+(in) + Zn2+(out).
Identifier: GO:0140826
Parent terms: is a zinc ion transmembrane transporter activity; is a metal cation:proton antiporter activity
Child terms with annotated genes: zinc efflux antiporter activity (1)
Aspect: molecular function
Evidence codes: EXP inferred from experiment; IDA direct assay

Genes annotated directly (1):
- fieF (Zn(2(+))/Fe(2(+))/Cd(2(+)) exporter): enables, IDA PMID:15549269; EXP PMID:22529353
